congenital disorder of glycosylation type IIb
Homo sapiens, Rat Genome Database disease ontology annotations

A congenital disorder of glycosylation type II that has material basis in an autosomal recessive mutation of the MOGS gene on chromosome 2p13.1.

Identifier: DOID:0070254
Synonyms: CDG2B; CDG IIB; CDGIIB; congenital disorder of glycosylation type 2B; glucosidase I deficiency; MOGS-CONGENITAL DISORDER OF GLYCOSYLATION
Parent terms: is a congenital disorder of glycosylation type II; is a autosomal recessive disease
Evidence codes: EXP inferred from experiment; IAGP association of genotype and phenotype

Genes annotated directly (1):
- MOGS (mannosyl-oligosaccharide glucosidase): EXP from CTD; IAGP from ClinVar; IAGP from OMIM; 2 more
